Organism: Homo sapiens
Source: Harmonizome dataset Reactome Pathways 2024
Set type: pathway
Association: protein-pathway associations from curated pathways
Measurement: association by literature curation

Genes (21):
CSNK2A1, CSNK2A2, CSNK2B, EGFR, FGFR1, ITGA2B, ITGA5, ITGA9, ITGAV, ITGB1, ITGB3, L1CAM, MAP2K1, MAP2K2, MAPK1, MAPK3, NCAM1, NRP1, PAK1, RAC1, VAV2

Gene list: Signal transduction by L1
Link: https://reactome.org/PathwayBrowser/#/R-HSA-445144
